autosomal recessive dyskeratosis congenita 2
Saccharomyces cerevisiae S288C, Alliance of Genome Resources disease annotations

A dyskeratosis congenita that has material basis in an autosomal recessive mutation of the NOLA2 gene on chromosome 5q35.3.

Identifier: DOID:0070017
Synonyms: DKCB2; NHP2-RELATED CONDITION
Parent terms: is a Autosomal Recessive Dyskeratosis Congenita
Evidence codes: IEA electronic annotation

Associated genes (1):
- NHP2 (snoRNA-binding protein NHP2): implicated via orthology, IEA based on NHP2 (Hsa)
